Stomatitis
Homo sapiens, Enrichr library Jensen DISEASES

Set type: genes associated with a disease
Resource: http://diseases.jensenlab.org/

Genes (17):
- CD4 (CD4 molecule)
- CD79A (CD79a molecule)
- CDH3 (cadherin 3)
- CSF3 (colony stimulating factor 3)
- EGFR (epidermal growth factor receptor)
- ERBB2 (erb-b2 receptor tyrosine kinase 2)
- IFNA1 (interferon alpha 1)
- JPT1 (Jupiter microtubule associated homolog 1)
- MTOR (mechanistic target of rapamycin kinase)
- MTX3 (metaxin 3)
- MYOM2 (myomesin 2)
- NUBPL (NUBP iron-sulfur cluster assembly factor, mitochondrial)
- PTS (6-pyruvoyltetrahydropterin synthase)
- RNF4 (ring finger protein 4)
- SEC31A (SEC31 homolog A, COPII component)
- SEC31B (SEC31 homolog B, COPII component)
- TAS2R5 (taste 2 receptor member 5)
